Set: protein prenyltransferase activity
Species: Homo sapiens
Database: Harmonizome dataset GO Molecular Function Annotations
Description: Catalysis of the covalent addition of an isoprenoid group such as a farnesyl or geranylgeranyl group via thioether linkages to a cysteine residue in a protein. (Gene Ontology, GO_0008318)
Link: http://amigo.geneontology.org/amigo/term/GO:0008318
Set type: molecular function
Association: gene-molecular function associations from curated gene annotations
Measurement: association by literature curation

Genes (7):
- CHM (CHM Rab escort protein)
- CHML (CHM like Rab escort protein)
- FNTA (farnesyltransferase, CAAX box, subunit alpha)
- PGGT1B (protein geranylgeranyltransferase type I subunit beta)
- PTAR1 (protein prenyltransferase alpha subunit repeat containing 1)
- RABGGTA (Rab geranylgeranyltransferase subunit alpha)
- RABGGTB (Rab geranylgeranyltransferase subunit beta)
